Gene class: Elevated expression in dendritic cells (blood lineage) (part 2 of 2)
Species: Homo sapiens
Database: Human Protein Atlas

Genes, continued:
- GUCA1A: (lineage enriched, 4.9 nTPM)
- FKBP1A: (group enriched, 675.8 nTPM)
- PLXDC2: (group enriched, 36.1 nTPM)
- LYPD3: (group enriched, 2.6 nTPM)
- ALAS2: (lineage enriched, 1.6 nTPM)
- HHAT: (group enriched, 3.7 nTPM)
- SH3RF1: (group enriched, 2.5 nTPM)
- PPP1R15A: (group enriched, 114.2 nTPM)
- ETS2: (group enriched, 33.6 nTPM)
- PLD4: (lineage enriched, 3628.5 nTPM)
- CPED1 (cadherin like and PC-esterase domain containing 1): (group enriched, 25.2 nTPM)
- VDR (vitamin D receptor): (group enriched, 5.1 nTPM)
- SPR: (group enriched, 8.9 nTPM)
- ANKS1A: (group enriched, 4.4 nTPM)
- TBC1D9: (group enriched, 3.2 nTPM)
- MGLL: (group enriched, 55.6 nTPM)
- THEMIS2: (group enriched, 310.1 nTPM)
- ATG101: (lineage enriched, 261.9 nTPM)
- HBEGF: (group enriched, 1.6 nTPM)
- BCL7A: (group enriched, 2.8 nTPM)
- KCTD5: (group enriched, 63.7 nTPM)
- ULK1: (group enriched, 3.8 nTPM)
- ASPHD2: (group enriched, 2.2 nTPM)
- HLA-DMA (major histocompatibility complex, class II, DM alpha): (group enriched, 7.2 nTPM)
- PACSIN1: (lineage enriched, 15.8 nTPM)
- OTOA: (lineage enriched, 1.3 nTPM)
- EPHX3: (group enriched, 1.3 nTPM)
- SLC2A8: (lineage enriched, 76.1 nTPM)
- CRYM: (lineage enriched, 82.1 nTPM)
- FGD2: (group enriched, 35.5 nTPM)
- EPHB1: (group enriched, 23.3 nTPM)
- GEM (GTP binding protein overexpressed in skeletal muscle): (lineage enriched, 1.4 nTPM)
- ZNF710: (group enriched, 1.4 nTPM)
- ITM2C: (lineage enriched, 2468.4 nTPM)
- TRPM4 (transient receptor potential cation channel subfamily M member 4): (group enriched, 3.3 nTPM)
- MSLN: (group enriched, 5.9 nTPM)
- CD209: (group enriched, 1.2 nTPM)
- NLRP7: (lineage enriched, 3.9 nTPM)
- CLEC10A (C-type lectin domain containing 10A): (lineage enriched, 466.5 nTPM)
- CD302: (group enriched, 24.5 nTPM)
- SMPD3: (lineage enriched, 139.0 nTPM)
- ZFYVE26: (lineage enriched, 4.9 nTPM)
- LY86 (lymphocyte antigen 86): (group enriched, 427.0 nTPM)
- FOLR2: (group enriched, 18.8 nTPM)
- HBB: (group enriched, 380.8 nTPM)
- FKBP1C: (group enriched, 3.0 nTPM)
- S100A5: (group enriched, 2.5 nTPM)
- FAM114A1: (group enriched, 2.6 nTPM)
- PCDHGC3: (lineage enriched, 15.3 nTPM)
- ARHGEF10L: (group enriched, 13.4 nTPM)
- SDS: (lineage enriched, 11.6 nTPM)
- HLA-DQA1: (group enriched, 667.5 nTPM)
- RTN2 (reticulon 2): (group enriched, 1.6 nTPM)
- SIGLEC14: (group enriched, 34.7 nTPM)
- BST1: (group enriched, 79.0 nTPM)
- KLHL33: (lineage enriched, 5.8 nTPM)
- ARHGEF4: (group enriched, 1.0 nTPM)
- ZFAT: (lineage enriched, 34.6 nTPM)
- IRAK3 (interleukin 1 receptor associated kinase 3): (group enriched, 11.5 nTPM)
- SCARB1: (group enriched, 22.0 nTPM)
- CTNS: (group enriched, 34.3 nTPM)
- ENTPD3: (lineage enriched, 3.5 nTPM)
- SLC31A2 (solute carrier family 31 member 2): (group enriched, 134.5 nTPM)
- GFI1: (group enriched, 1.6 nTPM)
- TNFRSF6B: (lineage enriched, 21.6 nTPM)
- CUX2: (lineage enriched, 7.0 nTPM)
- HPD: (group enriched, 3.8 nTPM)
- LOC728743: (group enriched, 8.0 nTPM)
- CTNND1: (group enriched, 6.4 nTPM)
- IL13RA1: (group enriched, 17.2 nTPM)
- ADORA2B (adenosine A2b receptor): (group enriched, 10.5 nTPM)
- LAYN: (group enriched, 11.2 nTPM)
- TTC39A: (lineage enriched, 31.8 nTPM)
- MEF2C: (group enriched, 100.4 nTPM)
- LIPA: (group enriched, 123.8 nTPM)
- MITF: (group enriched, 6.5 nTPM)
- TXN: (group enriched, 1646.2 nTPM)
- TAX1BP3: (group enriched, 164.7 nTPM)
- IGLJ5: (group enriched, 5.8 nTPM)
- CYFIP1: (group enriched, 22.1 nTPM)
- NGFR: (lineage enriched, 1.2 nTPM)
- MMP23B: (lineage enriched, 11.4 nTPM)
- SLC11A1 (solute carrier family 11 member 1): (group enriched, 1.9 nTPM)
- MSC (musculin): (group enriched, 6.4 nTPM)
- SMOX (spermine oxidase): (group enriched, 2.4 nTPM)
- TLR4: (group enriched, 22.4 nTPM)
- SELENOS: (lineage enriched, 608.2 nTPM)
- NPC2: (group enriched, 2119.0 nTPM)
- AFF3: (group enriched, 23.8 nTPM)
- GAL3ST4: (group enriched, 4.7 nTPM)
- SCARB2: (group enriched, 28.8 nTPM)
- ADAM19: (group enriched, 66.9 nTPM)
- MZB1: (group enriched, 570.5 nTPM)
- DRC10: (group enriched, 1.4 nTPM)
- ALDH7A1: (lineage enriched, 6.3 nTPM)
- MS4A4A: (group enriched, 27.8 nTPM)
- WDR49: (group enriched, 2.9 nTPM)
- FGD4 (FYVE, RhoGEF and PH domain containing 4): (group enriched, 3.4 nTPM)
- RYR1: (group enriched, 3.3 nTPM)
- CACNA2D4: (group enriched, 2.9 nTPM)
- BEND6: (lineage enriched, 8.8 nTPM)
- HTR3A: (group enriched, 11.6 nTPM)
- GZMB: (lineage enriched, 6750.5 nTPM)
- ST3GAL4: (group enriched, 93.9 nTPM)
- RBPMS: (lineage enriched, 1.0 nTPM)
- CHAF1A: (group enriched, 15.7 nTPM)
- NSMF: (group enriched, 6.3 nTPM)
- GPM6B: (lineage enriched, 78.2 nTPM)
- CDK2AP1: (group enriched, 52.6 nTPM)
- CLEC4A: (group enriched, 328.2 nTPM)
- SPATS2L: (group enriched, 16.8 nTPM)
- PMEPA1: (group enriched, 23.9 nTPM)
- TLCD5: (lineage enriched, 2.2 nTPM)
- CALCRL: (group enriched, 9.2 nTPM)
- CDC42EP1: (group enriched, 2.4 nTPM)
- TRPM2: (group enriched, 10.2 nTPM)
- LRRC26: (lineage enriched, 117.8 nTPM)
- STARD8: (group enriched, 3.4 nTPM)
- KRT5: (lineage enriched, 32.6 nTPM)
- TULP2: (lineage enriched, 1.3 nTPM)
- SLC41A2 (solute carrier family 41 member 2): (lineage enriched, 9.1 nTPM)
- TTC24: (group enriched, 12.4 nTPM)
- SCAMP5: (lineage enriched, 27.7 nTPM)
- S100A13: (group enriched, 13.7 nTPM)
- RNPEP: (group enriched, 19.8 nTPM)
- MAP7: (group enriched, 5.7 nTPM)
- PAPSS2: (group enriched, 2.1 nTPM)
- SDSL (serine dehydratase like): (group enriched, 18.5 nTPM)
- VIPR2: (lineage enriched, 12.3 nTPM)
- OR3A3: (lineage enriched, 8.0 nTPM)
- KIF26B: (lineage enriched, 1.8 nTPM)
- RAB13: (group enriched, 12.9 nTPM)
- ELOVL3: (group enriched, 2.0 nTPM)
- SCHIP1: (group enriched, 6.9 nTPM)
- CHCT1: (group enriched, 2.5 nTPM)
- CD93: (group enriched, 9.1 nTPM)
- ENSG00000259171: (group enriched, 5.8 nTPM)
- TNFRSF1A: (group enriched, 116.0 nTPM)
- TBXAS1: (group enriched, 113.8 nTPM)
- DAB2: (lineage enriched, 48.8 nTPM)
- UGCG: (lineage enriched, 109.8 nTPM)
- FOXRED2: (lineage enriched, 5.3 nTPM)
- ITPRID2: (group enriched, 2.7 nTPM)
- CLIC2: (group enriched, 48.0 nTPM)
- SMIM41: (lineage enriched, 5.8 nTPM)
- NCR2: (group enriched, 4.9 nTPM)
- ARHGAP24: (group enriched, 12.7 nTPM)
- AIFM3: (group enriched, 1.9 nTPM)
- SMOC1: (lineage enriched, 1.3 nTPM)
- PRMT2IP: (group enriched, 8.1 nTPM)
- NANOG: (group enriched, 1.7 nTPM)
- DHRS3: (group enriched, 24.1 nTPM)
- GLCE: (group enriched, 1.9 nTPM)
- PKIB: (lineage enriched, 34.9 nTPM)
- DNAJC12: (lineage enriched, 7.7 nTPM)
- NIBAN3: (group enriched, 110.9 nTPM)
- SHD: (lineage enriched, 17.8 nTPM)
- DACH1: (group enriched, 9.3 nTPM)
- OPN3: (lineage enriched, 10.0 nTPM)
- VANGL1: (group enriched, 2.3 nTPM)
- MAPKAPK3 (MAPK activated protein kinase 3): (group enriched, 142.9 nTPM)
- CYP46A1: (lineage enriched, 3.4 nTPM)
- SULT1A1: (group enriched, 112.3 nTPM)
- FLT3: (lineage enriched, 68.7 nTPM)
- N4BP3: (group enriched, 2.1 nTPM)
- JPH4: (group enriched, 3.1 nTPM)
- DBNDD2: (group enriched, 18.8 nTPM)
- SLC1A3 (solute carrier family 1 member 3): (group enriched, 1.6 nTPM)
- IFNL1: (group enriched, 2.3 nTPM)
- CIROZ: (lineage enhanced, 1.3 nTPM)
- BLNK: (group enriched, 159.3 nTPM)
- CD33: (group enriched, 213.7 nTPM)
- LILRA4: (lineage enriched, 176.0 nTPM)
- TTYH2: (group enriched, 18.3 nTPM)
- TSPAN3: (group enriched, 313.6 nTPM)
- KCNE3: (group enriched, 18.3 nTPM)
- C9orf72: (group enriched, 25.2 nTPM)
- PTPRE: (group enriched, 478.1 nTPM)
- TFEC: (group enriched, 6.3 nTPM)
- KCNMB1: (group enriched, 5.7 nTPM)
- H1-0: (group enriched, 8.6 nTPM)
- LHFPL6: (lineage enriched, 6.2 nTPM)
- KCNK13 (potassium two pore domain channel subfamily K member 13): (lineage enhanced, 1.2 nTPM)
- PLCXD2: (group enriched, 3.8 nTPM)
- MAP2K6: (group enriched, 78.5 nTPM)
- PTCRA: (lineage enriched, 411.7 nTPM)
- LMNA: (group enriched, 98.1 nTPM)
- CFP (complement factor properdin): (group enriched, 995.2 nTPM)
- SNTA1: (group enriched, 10.4 nTPM)
- RAMP2 (receptor activity modifying protein 2): (lineage enriched, 2.9 nTPM)
- MANBA: (group enriched, 5.3 nTPM)
- INSR: (group enriched, 9.8 nTPM)
- ACOT7: (group enriched, 35.8 nTPM)
- CSF2RA: (group enriched, 170.1 nTPM)
- SNCA: (group enriched, 103.2 nTPM)
- GRAMD2B: (group enriched, 4.3 nTPM)
- RARG: (group enriched, 6.7 nTPM)
- POLR1G: (lineage enriched, 14.5 nTPM)
- ENHO: (lineage enriched, 28.1 nTPM)
- SOX4: (group enriched, 45.8 nTPM)
- BSPRY: (lineage enriched, 4.4 nTPM)
- PLB1: (group enriched, 5.7 nTPM)
- H1-5: (group enriched, 12.2 nTPM)
- RNF144B: (group enriched, 18.4 nTPM)
- MYBL2: (lineage enriched, 91.7 nTPM)
- IMPA2: (group enriched, 9.0 nTPM)
- TRAF4: (lineage enriched, 43.0 nTPM)
- F13A1: (group enriched, 179.8 nTPM)
- NLRP3: (group enriched, 37.3 nTPM)
- TMT1B: (group enriched, 7.0 nTPM)
- SLC43A3: (group enriched, 86.0 nTPM)
- STAP2: (group enriched, 2.2 nTPM)
- IFI30: (group enriched, 5706.8 nTPM)
- SMARCD3: (group enriched, 1.6 nTPM)
- CCDC183: (lineage enriched, 1.4 nTPM)
- ARPP21: (lineage enriched, 9.9 nTPM)
- TPM2: (lineage enriched, 399.5 nTPM)
- CALML4: (group enriched, 18.4 nTPM)
- PHYHD1: (lineage enriched, 13.0 nTPM)
- CADM1: (group enriched, 8.1 nTPM)
- NDRG2: (lineage enriched, 204.5 nTPM)
- ASAP1: (group enriched, 3.7 nTPM)
- TEX2: (lineage enriched, 20.6 nTPM)
- SLC35F3: (lineage enriched, 3.5 nTPM)
- RTKN: (group enriched, 6.5 nTPM)
- TMEM210: (lineage enriched, 3.3 nTPM)
- GPX1: (group enriched, 1446.8 nTPM)
- STK38L: (group enriched, 49.9 nTPM)
- P2RX7: (group enriched, 2.6 nTPM)
- RASD1: (lineage enriched, 160.3 nTPM)
- C1orf54: (lineage enriched, 103.8 nTPM)
- RAB34: (group enriched, 76.4 nTPM)
- MAGED4B: (group enriched, 4.6 nTPM)
- ZYX: (group enriched, 58.5 nTPM)
- CD1B: (lineage enriched, 19.2 nTPM)
- TRIP10: (lineage enriched, 26.5 nTPM)
- C12orf75 (chromosome 12 open reading frame 75): (group enriched, 664.5 nTPM)
- PDZRN3 (PDZ domain containing ring finger 3): (lineage enriched, 1.9 nTPM)
- HMHB1 (histocompatibility minor HB-1): (lineage enriched, 20.1 nTPM)
- PLAU (plasminogen activator, urokinase): (group enriched, 2.0 nTPM)
- DPYSL2: (group enriched, 71.2 nTPM)
- CXCR3: (group enriched, 307.2 nTPM)
- NAGA: (group enriched, 195.3 nTPM)
- ETV2: (lineage enriched, 20.8 nTPM)
- PYCR1: (group enriched, 1.9 nTPM)
- TLR8: (group enriched, 8.4 nTPM)
- LRRC8C: (group enriched, 9.0 nTPM)
- ACSBG1: (lineage enriched, 1.0 nTPM)
- RNF130: (group enriched, 407.7 nTPM)
- ALDH2: (group enriched, 213.7 nTPM)
- MAP3K20: (group enriched, 15.6 nTPM)
- CCDC186: (group enriched, 49.4 nTPM)
- VNN1: (group enriched, 5.0 nTPM)
- RAB7B: (lineage enriched, 5.1 nTPM)
- FCGRT: (group enriched, 924.4 nTPM)
- FAM81A: (lineage enriched, 11.7 nTPM)
- RPP25: (group enriched, 25.9 nTPM)
- CTSH: (group enriched, 184.0 nTPM)
- AKAP19: (group enriched, 3.0 nTPM)
- SEZ6L (seizure related 6 homolog like): (group enriched, 5.7 nTPM)
- ADISSP: (group enriched, 199.7 nTPM)
- LRRC36: (lineage enriched, 9.8 nTPM)
- ERICH5: (lineage enriched, 2.2 nTPM)
- SLC22A16: (group enriched, 4.0 nTPM)
- TNS3: (group enriched, 3.8 nTPM)
- CDH1: (lineage enriched, 4.7 nTPM)
- PTPRS: (lineage enriched, 153.7 nTPM)
- COL9A2: (group enriched, 1.2 nTPM)
- ADAMTS4: (lineage enriched, 4.4 nTPM)
- LILRB4: (group enriched, 37.8 nTPM)
- MAPKAPK2: (lineage enriched, 21.9 nTPM)
- VIPR1 (vasoactive intestinal peptide receptor 1): (group enriched, 2.1 nTPM)
- COTL1: (group enriched, 2397.3 nTPM)
- KCTD12: (group enriched, 3.7 nTPM)
- ATF5: (group enriched, 29.7 nTPM)
- SMPDL3B: (group enriched, 1.3 nTPM)
- ALOX15B: (group enriched, 4.3 nTPM)
- HMSD: (lineage enriched, 1.8 nTPM)
- ROGDI: (group enriched, 61.6 nTPM)
- JCHAIN: (group enriched, 3595.4 nTPM)
- CERS6: (lineage enriched, 5.4 nTPM)
- SLITRK4: (group enriched, 3.2 nTPM)
- TACSTD2: (group enriched, 4.3 nTPM)
- PFKFB2: (group enriched, 23.8 nTPM)
- PJVK: (lineage enriched, 2.8 nTPM)
- NHSL2: (group enriched, 4.1 nTPM)
- TNFRSF11B: (lineage enriched, 4.0 nTPM)
- GGH: (lineage enriched, 30.6 nTPM)
- VSIG4: (group enriched, 17.8 nTPM)
- PYCARD: (group enriched, 830.8 nTPM)
- LGALS2: (group enriched, 1211.4 nTPM)
- TCL1B: (group enriched, 6.2 nTPM)
- DNASE1L3: (lineage enriched, 426.2 nTPM)
- ENSG00000289690: (group enriched, 2.7 nTPM)
- FZD2: (group enriched, 1.8 nTPM)
- HS3ST3A1: (group enriched, 1.7 nTPM)
- NLN (neurolysin): (group enriched, 2.2 nTPM)
- FHIP1A: (lineage enriched, 2.5 nTPM)
- SELENBP1: (lineage enhanced, 2.4 nTPM)
- ADGRD1 (adhesion G protein-coupled receptor D1): (group enriched, 1.1 nTPM)
- STMN2: (lineage enriched, 2.2 nTPM)
- MYMX: (lineage enriched, 10.6 nTPM)
- HSD17B4: (group enriched, 20.1 nTPM)
- PRKCD: (group enriched, 55.3 nTPM)
- ARRB1: (group enriched, 42.5 nTPM)
- TNFRSF21: (lineage enriched, 69.3 nTPM)
- LRMDA: (group enriched, 67.6 nTPM)
- KCNK17: (lineage enriched, 63.9 nTPM)
- HAMP: (lineage enriched, 4.7 nTPM)
- SIRPA: (group enriched, 13.9 nTPM)
- CD1A: (group enriched, 11.4 nTPM)
- SFMBT2 (Scm like with four mbt domains 2): (group enriched, 2.4 nTPM)
- NDN: (lineage enriched, 1.5 nTPM)
- SERPINF1: (lineage enriched, 1458.3 nTPM)
- MYCL: (group enriched, 22.8 nTPM)
- SLC31A1 (solute carrier family 31 member 1): (group enriched, 16.3 nTPM)
- AIF1: (group enriched, 2046.7 nTPM)
- LYZ: (group enriched, 14448.9 nTPM)
- SULT1A4: (group enriched, 17.8 nTPM)
- STK3: (group enriched, 7.8 nTPM)
- CD300LB (CD300 molecule like family member b): (group enriched, 25.1 nTPM)
- PRXL2A: (lineage enriched, 166.4 nTPM)
- CD180: (group enriched, 23.5 nTPM)
- DTNA: (group enriched, 3.4 nTPM)
- HNMT: (group enriched, 68.3 nTPM)
- STEAP3: (group enriched, 4.1 nTPM)
- GRN: (group enriched, 1535.9 nTPM)
- CCDC88A: (group enriched, 23.7 nTPM)
- SCIMP: (group enriched, 84.1 nTPM)
- ARRDC4: (group enriched, 1.1 nTPM)
- ST6GALNAC4: (lineage enriched, 234.3 nTPM)
- CD68: (group enriched, 1382.0 nTPM)
- SIGLEC9: (group enriched, 169.3 nTPM)
- ACRBP: (group enriched, 17.7 nTPM)
- CCNY: (group enriched, 7.8 nTPM)
- CD74: (group enriched, 23965.9 nTPM)
- ENSG00000257767: (group enriched, 88.9 nTPM)
- HBA2: (group enriched, 488.2 nTPM)
- LMO2: (group enriched, 1.9 nTPM)
- DPPA4: (lineage enriched, 7.5 nTPM)
- HLA-DRA: (group enriched, 231.2 nTPM)
- APOC1 (apolipoprotein C1): (lineage enriched, 5.9 nTPM)
- SFTPA1: (lineage enriched, 2.7 nTPM)
- IRF5: (group enriched, 42.1 nTPM)
- ACY3: (group enriched, 8.7 nTPM)
- DNTTIP1: (group enriched, 43.4 nTPM)
- MOXD1: (group enriched, 5.1 nTPM)
- TCEAL9: (lineage enriched, 23.6 nTPM)
- CYBB: (group enriched, 80.2 nTPM)
- ATOSB: (group enriched, 4.8 nTPM)
- ENSG00000142539: (group enriched, 2.0 nTPM)
- UBE2E2: (group enriched, 74.3 nTPM)
- KPTN: (lineage enriched, 23.9 nTPM)
- CST3: (group enriched, 7977.6 nTPM)
- S100Z: (group enriched, 19.5 nTPM)
- MAP1A: (lineage enriched, 10.5 nTPM)
- OSCAR: (group enriched, 19.6 nTPM)
- PLOD3: (group enriched, 20.3 nTPM)
- HLA-DRB1: (group enriched, 655.8 nTPM)
- GRIP1: (lineage enriched, 4.8 nTPM)
- SPIB: (group enriched, 574.0 nTPM)
- TLR2: (group enriched, 121.5 nTPM)
- ATP13A2: (lineage enriched, 20.7 nTPM)
- CEP128: (group enriched, 6.9 nTPM)
- CRTAP (cartilage associated protein): (group enriched, 307.2 nTPM)
- EP400: (group enriched, 4.8 nTPM)
- QPRT: (group enriched, 5.9 nTPM)
- SLC7A5: (lineage enriched, 17.2 nTPM)
- HS3ST1: (group enriched, 42.5 nTPM)
- RASA4B (RAS p21 protein activator 4B): (group enriched, 3.2 nTPM)
- NHERF2 (NHERF family PDZ scaffold protein 2): (group enriched, 3.9 nTPM)
- ASGR1 (asialoglycoprotein receptor 1): (group enriched, 41.2 nTPM)
- CIMAP1B: (group enriched, 56.8 nTPM)
- BRCA1: (group enriched, 10.9 nTPM)
- GUCY2D (guanylate cyclase 2D, retinal): (lineage enriched, 8.0 nTPM)
- FAM174B: (group enriched, 3.5 nTPM)
- PLCB4: (group enriched, 2.0 nTPM)
- SEMA4A: (group enriched, 183.2 nTPM)
- PALS2: (group enriched, 2.9 nTPM)
- FES: (group enriched, 162.8 nTPM)
- LTK (leukocyte receptor tyrosine kinase): (group enriched, 5.0 nTPM)
- GPR84: (group enriched, 14.8 nTPM)
- GPR35: (group enriched, 27.6 nTPM)
- FAM153A: (group enriched, 1.8 nTPM)
- TSPAN1: (lineage enriched, 5.6 nTPM)
- ASB13: (group enriched, 13.6 nTPM)
- OBSL1: (group enriched, 1.3 nTPM)
- EPB41L1: (lineage enriched, 1.0 nTPM)
- HAAO: (group enriched, 23.2 nTPM)
- TKT: (group enriched, 204.0 nTPM)
- DAPK1: (group enriched, 6.2 nTPM)
- ALOX5AP: (group enriched, 3563.5 nTPM)
- ZXDC: (group enriched, 1.1 nTPM)
- ERLN: (lineage enriched, 34.2 nTPM)
- LRRC25: (group enriched, 229.7 nTPM)
- PNOC: (group enriched, 194.7 nTPM)
- PAK1: (group enriched, 264.5 nTPM)
- MFSD2A: (group enriched, 24.4 nTPM)
- IRF4: (group enriched, 12.7 nTPM)
- IQCE: (group enriched, 2.4 nTPM)
- CYYR1: (lineage enriched, 31.5 nTPM)
- OFD1: (lineage enriched, 69.8 nTPM)
- VAV2: (group enriched, 1.1 nTPM)
- NPEPL1: (group enriched, 11.4 nTPM)
- EHF (ETS homologous factor): (lineage enriched, 1.7 nTPM)
- CADM4: (lineage enriched, 1.5 nTPM)
- CCR10: (group enriched, 24.7 nTPM)
